Lower Extremity Deep Vein Thrombosis
Homo sapiens, Rat Genome Database disease ontology annotations

The formation or presence of a blood clot (THROMBUS) within a vein of the lower extremity.

Identifier: DOID:9006614
Synonyms: deep vein thrombosis of leg; deep vein thrombosis of lower limb
Parent terms: is a Venous Thrombosis
Evidence codes: IEP expression pattern

Genes annotated directly (1):
- CCL2 (C-C motif chemokine ligand 2): IEP PMID:16273763
